Organism: Homo sapiens
Source: Enrichr library DSigDB
Set type: genes related to a drug: targets, kinase assay hits, perturbation signatures and literature links
Resource: http://tanlab.ucdenver.edu/DSigDB/DSigDBv1.0/

Genes (21):
AKR1C3, ALB, ATG4B, CYP1A2, CYP2C9, EHMT2, GFER, GNAI1, HIF1A, HPGD, KLK3, NFE2L2, NR3C1, PLA2G1B, PPARD, PPARG, PSMB10, PSMB9, RGS12, SLC12A5, VDR

Set: tolfenamic acid CTD 00000491
